microRNA set: GO0001696 gastric acid secretion
Species: Homo sapiens
Database: miEAA, miRWalk GO mature

microRNAs (4):
- hsa-miR-335-5p
- hsa-miR-1-3p
- hsa-miR-215-5p
- hsa-miR-192-5p
